# Single-Strand Base Excision

Organism: Homo sapiens
Source: Enrichr library Elsevier Pathway Collection
Set type: genes taking part in a curated pathway
Resource: http://www.transgene.ru/disease-pathways/

Genes (15):
- APEX1 (apurinic/apyrimidinic endodeoxyribonuclease 1)
- FEN1 (flap structure-specific endonuclease 1)
- LIG1 (DNA ligase 1)
- LIG3 (DNA ligase 3)
- MPG (N-methylpurine DNA glycosylase)
- MUTYH (mutY DNA glycosylase)
- NTHL1 (nth like DNA glycosylase 1)
- OGG1 (8-oxoguanine DNA glycosylase)
- PCNA (proliferating cell nuclear antigen)
- PNKP (polynucleotide kinase 3'-phosphatase)
- POLB (DNA polymerase beta)
- POLE (DNA polymerase epsilon, catalytic subunit)
- TDG (thymine DNA glycosylase)
- UNG (uracil DNA glycosylase)
- XRCC1 (X-ray repair cross complementing 1)
